microRNA set: Erbb4
Species: Mus musculus
Database: miEAA, miRTarBase mature

microRNAs (3):
mmu-miR-146a-3p, mmu-miR-17-5p, mmu-miR-7b-5p
